GOMF_SERINE_HYDROLASE_ACTIVITY
Mus musculus, MSigDB 2026.2.Mm, GO molecular function

serine hydrolase activity

Exact source: GO:0017171

Members (220):
1810009J06Rik Aadac Ace Ache Acr Adam17 Apeh Bphl C1ra C1rb C1rl C1s1 C1s2 C2 Cela1 Cela2a Cela3a Cela3b Cfb Cfd Cfi Clpp Cma1 Cma2 Corin
Cpvl Ctrb1 Ctrc Ctrl Ctsa Ctsc Ctsg Ctsh Dag1 Dpp10 Dpp4 Dpp6 Dpp7 Dpp8 Dpp9 Elane Endou F10 F11 F12 F2 F3 F7 F9 Fam111a
Fap Furin Gm2663 Gzma Gzmb Gzmc Gzmd Gzme Gzmf Gzmg Gzmk Gzmm Gzmn Habp2 Hgfac Hp Hpn Htra1 Htra2 Htra3 Htra4 Immp1l Immp2l Klk1 Klk10
Klk11 Klk12 Klk13 Klk14 Klk15 Klk1b1 Klk1b11 Klk1b16 Klk1b21 Klk1b22 Klk1b24 Klk1b26 Klk1b27 Klk1b3 Klk1b4 Klk1b5 Klk1b8 Klk1b9 Klk4 Klk5 Klk6 Klk7 Klk8 Klk9 Klkb1
Lipe Lonp1 Lonp2 Ltf Masp1 Masp2 Mbtps1 Mcpt1 Mcpt2 Mcpt4 Mcpt8 Mcpt9 Mmp2 Mmp8 Mmp9 Nceh1 Ovch2 Parl Pcsk1 Pcsk2 Pcsk4 Pcsk5 Pcsk6 Pcsk7 Pcsk9
Pla2g6 Plat Plau Plg Prcp Prep Prepl Proc Proz Prrg1 Prrg2 Prrg3 Prrg4 Prss12 Prss16 Prss1l Prss2 Prss21 Prss22 Prss23 Prss27 Prss28 Prss29 Prss3 Prss30
Prss32 Prss33 Prss34 Prss35 Prss36 Prss38 Prss39 Prss3b Prss3l Prss40 Prss41 Prss42 Prss43 Prss44 Prss45 Prss46 Prss47 Prss48 Prss50 Prss51 Prss52 Prss53 Prss54 Prss55 Prss56
Prss57 Prss58 Prss59 Prss8 Prtn3 Rbbp9 Rbp3 Reln Rhbdd1 Rhbdd2 Rhbdd3 Rhbdl1 Rhbdl2 Rhbdl3 Scpep1 Sec11a Sec11c St14 Tmprss11a Tmprss11b Tmprss11c Tmprss11d Tmprss11e Tmprss11f Tmprss11g
Tmprss12 Tmprss13 Tmprss15 Tmprss2 Tmprss3 Tmprss4 Tmprss5 Tmprss6 Tmprss7 Tmprss9 Tpp1 Tpp2 Tpsab1 Tpsb2 Tpsg1 Try10 Try4 Try5 Tysnd1 Ubac2
